Organism: Homo sapiens
Source: miEAA, miRWalk GO mature

microRNAs (3):
hsa-miR-26b-5p, hsa-let-7a-5p, hsa-let-7e-5p

microRNA set: GO0030259 lipid glycosylation
